Organism: Homo sapiens
Source: miEAA, GO Annotations indirect mature

microRNAs (348):
hsa-miR-5688 hsa-miR-4645-3p hsa-miR-5011-5p hsa-miR-515-3p hsa-miR-1298-5p hsa-miR-595 hsa-miR-20a-5p hsa-miR-568 hsa-miR-6788-5p hsa-miR-1306-5p hsa-miR-571 hsa-miR-638 hsa-miR-4708-3p hsa-miR-548ay-5p hsa-miR-4282 hsa-miR-4677-3p hsa-miR-4474-3p hsa-miR-548ak hsa-miR-150-5p hsa-miR-5586-5p hsa-miR-551b-5p hsa-miR-7151-3p hsa-miR-548aq-5p hsa-miR-3149 hsa-miR-885-5p
hsa-miR-4722-3p hsa-miR-6507-3p hsa-miR-3674 hsa-miR-6842-3p hsa-miR-219a-5p hsa-miR-1296-5p hsa-miR-3616-3p hsa-miR-6847-3p hsa-miR-891b hsa-miR-24-3p hsa-miR-6741-3p hsa-miR-548h-5p hsa-miR-1207-3p hsa-miR-3159 hsa-miR-548d-5p hsa-miR-548o-3p hsa-miR-548t-3p hsa-miR-181a-5p hsa-miR-4329 hsa-miR-548ad-5p hsa-miR-335-3p hsa-miR-4292 hsa-miR-125a-5p hsa-let-7e-5p hsa-miR-148b-3p
hsa-miR-324-5p hsa-miR-99a-5p hsa-miR-507 hsa-miR-503-3p hsa-miR-6727-3p hsa-miR-627-3p hsa-miR-3664-3p hsa-miR-877-3p hsa-miR-29b-3p hsa-miR-4679 hsa-miR-760 hsa-miR-378a-5p hsa-miR-4632-5p hsa-miR-4657 hsa-miR-548ae-5p hsa-miR-4523 hsa-miR-1260a hsa-miR-7113-5p hsa-miR-188-3p hsa-miR-8053 hsa-miR-299-3p hsa-miR-4790-3p hsa-miR-4768-3p hsa-miR-1283 hsa-miR-548x-3p
hsa-miR-651-3p hsa-miR-3679-5p hsa-miR-4756-3p hsa-miR-5587-5p hsa-miR-6873-3p hsa-miR-181b-5p hsa-let-7b-5p hsa-miR-3978 hsa-miR-6778-5p hsa-miR-1914-5p hsa-miR-99b-3p hsa-miR-4445-5p hsa-miR-5589-5p hsa-miR-21-5p hsa-miR-3618 hsa-miR-3646 hsa-miR-4528 hsa-miR-4768-5p hsa-miR-548l hsa-miR-548ar-5p hsa-miR-34c-3p hsa-miR-3190-5p hsa-miR-4430 hsa-miR-6760-5p hsa-miR-548i
hsa-miR-4302 hsa-miR-221-3p hsa-miR-361-5p hsa-miR-6731-5p hsa-miR-4276 hsa-miR-670-3p hsa-miR-6746-5p hsa-miR-144-3p hsa-miR-548ap-3p hsa-miR-519e-3p hsa-miR-4774-5p hsa-miR-3941 hsa-miR-152-3p hsa-miR-142-5p hsa-miR-6771-5p hsa-miR-151a-3p hsa-miR-513a-3p hsa-miR-508-3p hsa-miR-3187-3p hsa-miR-10a-5p hsa-miR-218-5p hsa-miR-5196-5p hsa-miR-125b-5p hsa-miR-7843-5p hsa-miR-6867-5p
hsa-miR-513c-3p hsa-miR-6833-3p hsa-miR-3606-3p hsa-miR-583 hsa-miR-196a-5p hsa-miR-3910 hsa-miR-769-3p hsa-miR-4786-3p hsa-miR-548am-5p hsa-miR-196b-5p hsa-miR-4478 hsa-miR-8054 hsa-miR-6721-5p hsa-miR-4262 hsa-miR-548am-3p hsa-miR-548aq-3p hsa-miR-3136-3p hsa-miR-451b hsa-miR-550a-5p hsa-miR-517-5p hsa-miR-3920 hsa-miR-548w hsa-miR-324-3p hsa-miR-450a-1-3p hsa-miR-1976
hsa-miR-548k hsa-miR-6083 hsa-miR-6747-3p hsa-miR-4529-5p hsa-miR-192-5p hsa-miR-8068 hsa-miR-548o-5p hsa-miR-181d-5p hsa-miR-3170 hsa-miR-873-5p hsa-miR-548an hsa-miR-186-3p hsa-miR-4683 hsa-miR-548ae-3p hsa-miR-574-5p hsa-miR-1229-3p hsa-miR-1277-5p hsa-miR-3154 hsa-miR-1323 hsa-miR-1252-3p hsa-miR-3613-3p hsa-miR-148a-3p hsa-miR-550a-3-5p hsa-miR-6855-5p hsa-miR-193b-5p
hsa-miR-33a-3p hsa-miR-7155-3p hsa-miR-3684 hsa-miR-423-3p hsa-miR-1185-5p hsa-miR-548aj-3p hsa-miR-30e-5p hsa-miR-5004-3p hsa-miR-145-3p hsa-miR-1304-3p hsa-miR-29a-5p hsa-miR-450b-5p hsa-miR-619-5p hsa-miR-548av-5p hsa-miR-16-5p hsa-let-7a-5p hsa-miR-4739 hsa-miR-340-5p hsa-miR-296-3p hsa-miR-5582-3p hsa-miR-4330 hsa-miR-6734-3p hsa-miR-548aa hsa-miR-18a-3p hsa-miR-5787
hsa-miR-99a-3p hsa-miR-4654 hsa-miR-6879-5p hsa-miR-4436b-3p hsa-miR-6809-5p hsa-miR-4648 hsa-miR-4455 hsa-miR-4638-5p hsa-miR-6878-5p hsa-miR-4782-3p hsa-miR-134-5p hsa-miR-4747-5p hsa-miR-4284 hsa-miR-548e-5p hsa-miR-6861-5p hsa-miR-6131 hsa-miR-557 hsa-miR-3074-5p hsa-miR-1260b hsa-miR-6735-5p hsa-miR-1321 hsa-miR-6858-3p hsa-miR-505-3p hsa-miR-649 hsa-miR-17-5p
hsa-miR-494-3p hsa-miR-4326 hsa-miR-2053 hsa-miR-548y hsa-miR-539-5p hsa-miR-6894-3p hsa-miR-193b-3p hsa-miR-323b-3p hsa-miR-6506-5p hsa-miR-548ah-3p hsa-miR-4524b-3p hsa-miR-1207-5p hsa-miR-1303 hsa-miR-548a-5p hsa-miR-3929 hsa-miR-4763-5p hsa-miR-495-3p hsa-miR-6511a-3p hsa-miR-615-3p hsa-miR-4433a-3p hsa-miR-1224-3p hsa-miR-30c-2-3p hsa-miR-4762-5p hsa-miR-548j-3p hsa-miR-6809-3p
hsa-miR-4494 hsa-miR-1343-3p hsa-miR-4283 hsa-miR-1233-5p hsa-miR-548j-5p hsa-miR-4696 hsa-miR-6075 hsa-miR-181c-5p hsa-miR-1271-3p hsa-miR-31-3p hsa-miR-186-5p hsa-miR-5003-3p hsa-miR-6511b-3p hsa-miR-4735-5p hsa-miR-10b-3p hsa-miR-101-3p hsa-miR-190a-3p hsa-miR-6783-3p hsa-miR-548au-5p hsa-miR-4505 hsa-miR-4484 hsa-miR-106a-3p hsa-miR-3678-3p hsa-miR-548b-5p hsa-miR-155-5p
hsa-miR-3675-3p hsa-miR-4699-5p hsa-miR-331-3p hsa-miR-1307-3p hsa-miR-298 hsa-miR-4704-5p hsa-miR-4769-5p hsa-miR-548ab hsa-miR-4796-3p hsa-miR-3919 hsa-miR-6717-5p hsa-miR-520h hsa-miR-6766-3p hsa-miR-4714-3p hsa-miR-26a-5p hsa-miR-6768-5p hsa-miR-559 hsa-miR-1-3p hsa-miR-224-5p hsa-miR-7112-5p hsa-miR-8085 hsa-miR-6890-5p hsa-miR-4491 hsa-miR-328-3p hsa-miR-548as-5p
hsa-let-7i-5p hsa-miR-4524a-3p hsa-miR-450b-3p hsa-miR-4763-3p hsa-miR-3652 hsa-miR-4756-5p hsa-miR-34a-5p hsa-miR-6784-3p hsa-miR-548bb-5p hsa-miR-3680-3p hsa-miR-548ap-5p hsa-miR-5193 hsa-miR-497-3p hsa-miR-664a-3p hsa-miR-1251-5p hsa-miR-215-5p hsa-miR-5680 hsa-miR-644a hsa-miR-4772-3p hsa-miR-3156-3p hsa-miR-409-3p hsa-miR-6862-3p hsa-miR-548c-5p hsa-miR-3675-5p hsa-miR-140-3p
hsa-miR-211-3p hsa-miR-519d-3p hsa-miR-4713-3p hsa-miR-6890-3p hsa-miR-466 hsa-miR-6791-5p hsa-miR-1273h-3p hsa-miR-484 hsa-miR-4672 hsa-miR-6743-5p hsa-miR-33b-3p hsa-miR-653-3p hsa-miR-1909-5p hsa-miR-6871-5p hsa-miR-124-3p hsa-miR-3162-5p hsa-miR-92a-3p hsa-miR-545-5p hsa-miR-142-3p hsa-miR-520g-3p hsa-miR-193a-3p hsa-miR-26b-5p hsa-miR-30c-1-3p

microRNA set: regulation of chromosome segregation (GO:0051983)
